mitotic spindle assembly (GO:0090307)
Caenorhabditis elegans, WormEnrichr library GO Biological Process 2018

Set type: genes annotated to a Gene Ontology biological process

Genes (13):
air-2 zen-4 gip-1 cdc-14 tpxl-1 bmk-1 cls-2 spd-1 ZK1127.4 cyk-4 rsa-1 air-1 bir-1
